Cell type: B cells, Skin
Species: Homo sapiens
Database: singleCellBase
Papers: SFRP2/DPP4 and FMO1/LSP1 Define Major Fibroblast Populations in Human Skin | Estimation of immune cell content in tumour tissue using single-cell RNA-seq data | A Cancer Cell Program Promotes T Cell Exclusion and Resistance to Checkpoint Blockade | Single-Cell Lymphocyte Heterogeneity in Advanced Cutaneous T-cell Lymphoma Skin Tumors | Clonal replacement of tumor-specific T cells following PD-1 blockade
Tissue: Skin

Markers, PMID 29080679 (1):
- JCHAIN (joining chain of multimeric IgA and IgM)

Markers, PMID 29230012 (5):
- BLNK (B cell linker)
- MS4A1 (membrane spanning 4-domains A1)
- CD79B (CD79b molecule)
- CD19 (CD19 molecule)
- CD79A (CD79a molecule)

Markers, PMID 30388455 (19):
CD22 CD40 CD5 CD69 CD70 CD79A CD79B CD80 CD86 CD93 FCER2 MS4A1 PAX5 PDCD1 SDC1 TNFRSF13B TNFRSF13C TNFRSF9 TNFSF4

Markers, PMID 31010835 (1):
MS4A1

Markers, PMID 31359002 (2):
CD79A CD19

Markers, PMID 31836271 (1):
- CD79A (CD79a molecule)

Markers, PMID 32438399 (1):
- MS4A1 (membrane spanning 4-domains A1)
